Organism: Mus musculus
Source: Alliance of Genome Resources disease annotations
Evidence codes: IEA electronic annotation

Associated genes (1):
- Nars2 (asparaginyl-tRNA synthetase 2 (mitochondrial)(putative)): implicated via orthology, IEA based on NARS2 (Hsa)

Disease: combined oxidative phosphorylation deficiency 24
A combined oxidative phosphorylation deficiency typically characterized by delayed neurodevelopment, refractory seizures, hypotonia, and hearing impairment that has material basis in homozygous or compound heterozygous mutation in the NARS2 gene on chromosome 11q14.1.
Identifier: DOID:0111485
Synonyms: COMBINED OXIDATIVE PHOSPHORYLATION DEFECT TYPE 24; COXPD24
Parent terms: is a autosomal recessive disease; is a combined oxidative phosphorylation deficiency
